regulation of nitrate assimilation
Pseudomonas aeruginosa PAO1, Gene Ontology annotations

Any process that modulates the rate, frequency, or extent of the uptake, from the environment, of nitrates, inorganic or organic salts and esters of nitric acid and the subsequent reduction of nitrate ion to other, less highly oxidized, inorganic nitrogenous substances.

Identifier: GO:0090352
Parent terms: is a regulation of small molecule metabolic process
Regulates: regulates nitrate assimilation
Aspect: biological process
Evidence codes: IMP mutant phenotype

Genes annotated directly (1):
- PA1785 (hypothetical protein): involved in, IMP PMID:22493305
